# UGUUGCC

Organism: Mus musculus
Source: miEAA, miRBase Seed family mature

microRNAs (1):
- mmu-miR-744-3p
